# mmu-let-7c-1-3p

Organism: Mus musculus
Source: RegNetwork

Targets (143):
Abhd17c, Abhd8, Actc1, Ankrd17, App, Arid1b, Arih1, Arpc5l, Ascl1, Atf4, Atp5mk, Atp5pf, Atp6v1g1, Axin1, B3galt1, Brd10, Btg1, Cab39, Cadm3, Casz1, Cd9, Cdk13, Cdkn1c, Cited2, Cldn7,
Clk2, Col13a1, Col4a6, Ctla4, Cul1, Dbn1, Dcun1d3, Dennd4a, Dnajc8, Drc5, Dyrk4, E2f3, E2f4, Egr4, Elfn1, Epc1, Etl4, Exosc10, Fbxo11, Fermt2, Fezf2, Fgf18, Fgf7, Fign, Fmn1,
Foxo6, Fxr1, Fyn, Gclc, Gnas, Golm2, Gphn, Grn, Gtf2a1, Hivep2, Hnrnpa2b1, Hspd1, Ier5, Kif26a, Kmt2b, Kmt2e, Krit1, Krt1, Ktn1, Lats1, Leo1, Lrp5, Lrp6, Ltbp3, Magel2,
Marcks, Mbtd1, Med4, Mef2c, Memo1, Nampt, Ncam2, Ncoa6, Neo1, Neurod6, Nfkbia, Nfkbiz, Nr1d1, Nr2e1, Orc4, Pank1, Pcdh20, Pde2a, Pkn2, Pkp4, Plk1, Ppm1g, Ppp1ca, Ppp1r8, Ppp3r1,
Prkce, Pum1, Rab40b, Rabgap1l, Rasgrp2, Rbbp6, Rbm5, Rev1, Rnf220, Ror2, Scrib, Scyl1, Sec11a, Serpinh1, Setd1a, Sf3b3, Sgcz, Shh, Smarcd2, Smpx, Snrpd1, Snx25, Sorcs3, Sox2, Sox8,
Sp5, Srsf4, St7, Sypl1, Taf5, Top2b, Trrap, Uap1, Ube2t, Ubqln2, Yipf2, Yy1, Zeb2, Zfhx3, Zfp148, Zfp638, Zfp704, Zfr
